# cellular response to gamma radiation

Organism: Drosophila melanogaster
Source: Gene Ontology annotations
Aspect: biological process
Evidence codes: IBA biological aspect of ancestor; IDA direct assay; IEA electronic annotation; IMP mutant phenotype

Any process that results in a change in state or activity of a cell (in terms of movement, secretion, enzyme production, gene expression, etc.) as a result of a gamma radiation stimulus. Gamma radiation is a form of electromagnetic radiation (EMR) or light emission of a specific frequency produced from sub-atomic particle interaction, such as electron-positron annihilation and radioactive decay. Gamma rays are generally characterized as EMR having the highest frequency and energy, and also the shortest wavelength, within the electromagnetic radiation spectrum.

Genes annotated directly (13):
- Chrac-14 (Chromatin accessibility complex 14kD protein): involved in, IMP PMID:24703848
- fbl (fumble): involved in, IMP PMID:21998097
- tefu (telomere fusion): involved in, IBA
- rpr (reaper): involved in, IMP PMID:24265704
- Tctp (Translationally controlled tumor protein): involved in, IMP PMID:24352200
- lok (loki): involved in, IMP PMID:12172011
- p53 (p53): involved in, IMP PMID:12172011; IMP PMID:24265704; IMP PMID:26996664
- hid (head involution defective): involved in, IMP PMID:24265704
- Ku80 (Ku80): involved in, IMP PMID:24265704
- Utx (Utx histone demethylase): involved in, IMP PMID:24265704
- Ilp8 (Insulin-like peptide 8): involved in, IDA PMID:22556251
- E2f1 (E2F transcription factor 1): involved in, IMP PMID:21856777
- mir-11 (mir-11 stem loop): involved in, IMP PMID:21856777; IEA

Identifier: GO:0071480
Parent terms: is a response to gamma radiation; is a cellular response to ionizing radiation
